# Maestro heat like repeat containing (MROH)

Organism: Homo sapiens
Source: HGNC gene groups

Maestro family members are all related by homology and all contain HEAT repeats, or regions that are highly similar to HEAT repeats. References: PMID:28406912.

Members (11):
- MROH2B (maestro heat like repeat family member 2B)
- MRO (maestro)
- MROH6 (maestro heat like repeat family member 6)
- MROH2A (maestro heat like repeat family member 2A)
- MROH7 (maestro heat like repeat family member 7)
- MROH4P (maestro heat like repeat family member 4, pseudogene)
- MROH5 (maestro heat like repeat family member 5 (gene/pseudogene))
- MROH9 (maestro heat like repeat family member 9)
- MROH8 (maestro heat like repeat family member 8)
- MROH1 (maestro heat like repeat family member 1)
- MROH3P (maestro heat like repeat family member 3, pseudogene)

Identifier: HGNC group 636
Parent terms: subgroup of Armadillo like helical domain containing (ARMH)
